phenylalanine transport
Macaca mulatta, Gene Ontology annotations

The directed movement of phenylalanine, 2-amino-3-phenylpropanoic acid, into, out of or within a cell, or between cells, by means of some agent such as a transporter or pore.

Identifier: GO:0015823
Parent terms: is a carboxylic acid transport; is a nitrogen compound transport
Aspect: biological process
Evidence codes: IBA biological aspect of ancestor; IEA electronic annotation

Genes annotated directly (4):
- SLC7A5 (solute carrier family 7 member 5): involved in, IEA
- SLC3A2 (solute carrier family 3 member 2): involved in, IEA; IBA
- SLC43A2 (solute carrier family 43 member 2): involved in, IEA
- SLCO3A1 (solute carrier organic anion transporter family member 3A1): involved in, IEA
